Disease: Primary osteoporosis
Species: Homo sapiens
Database: DisGeNET, all sources
UMLS: C0410438
Class: Disease or Syndrome

Score below 0.1, mostly text-mined (23):
LRP5 TNFRSF11B PLS3 VDR ACP5 ACTB AKT1 BGLAP BTF3P11 CALCR CTNNB1 SPP1 TNF VIP TNFSF11 TNFRSF25 TNFSF15 HDAC5 DKK1 DKK2 WNT3A MIR214 MIR2861
